Organism: Schizosaccharomyces pombe
Source: Gene Ontology annotations
Aspect: molecular function
Evidence codes: IBA biological aspect of ancestor; IEA electronic annotation; IGI genetic interaction; IMP mutant phenotype; ISS sequence or structural similarity

Genes annotated directly (2):
- aru1: enables, IMP PMID:20435771; IEA; ISS; IBA
- car1: enables, IGI with aru1 PMID:20435771; IGI with SGD:S000006032 PMID:7985419; IEA; ISS; 1 more

GO term: arginase activity
Catalysis of the reaction: L-arginine + H2O = L-ornithine + urea.
Identifier: GO:0004053
Parent terms: is a hydrolase activity, acting on carbon-nitrogen (but not peptide) bonds, in linear amidines
